# RP11-165J3.6

Organism: Homo sapiens
Source: miEAA, NPInter mature

microRNAs (1):
hsa-miR-106a-3p
